Organism: Homo sapiens
Source: KEA3, STRING library
Content: functional partners from STRING

Associated proteins (1007):
A1BG-AS1, ABI1, ABI2, ABI3, ACTB, ADAMTS13, ADGRF3, AFAP1, AFG2A, AGRN, AKT1, ALG1, ALG11, ALG1L1P, ALG1L2, ALG2, ALG6, AMH, ANK2, ANK3, ANKEF1, ANKHD1, ANKRD1, ANKRD17, ANKRD30A,
ANKRD6, AP2A1, AP2A2, AP2B1, AP2M1, AP2S1, APC, APC2, ARF1, ARF3, ARF4, ARF5, ARF6, ARHGEF4, ARL1, ARL10, ARL11, ARL13B, ARL14, ARL15, ARL16, ARL17A, ARL17B, ARL3, ARL4A,
ARL4C, ARL4D, ARL5A, ARL5B, ARL5C, ARL6, ARL8A, ARL8B, ARL9, ASB8, ASPN, ATAD2B, ATCAY, ATR, ATXN2, ATXN2L, AXIN1, AXIN2, AZGP1, AZI2, BAZ1A, BAZ1B, BAZ2A, BAZ2B, BDNF,
BHLHE40, BIRC6, BMAL1, BMP10, BMP15, BMP2, BMP3, BMP4, BMP5, BMP6, BMP7, BMP8A, BMP8B, BPTF, BRD2, BRD3, BRD4, BRDT, BTBD16, BTRC, BUB1B-PAK6, C1QBP, CALM1, CALM2, CALM3,
CAP1, CAP2, CARTPT, CASK, CASKIN2, CAV2, CAVIN1, CBL, CBLB, CBLC, CCDC141, CCND1, CD19, CD22, CD247, CD27, CD28, CD4, CD40LG, CD5, CD59, CDC34, CDC42, CDH11, CDK5,
CDK5R1, CDK5R2, CDKN3, CECR2, CEP70, CERS1, CFL1, CFL2, CHKA, CHKB, CHMP3, CHRND, CLIC4, CLIP4, CLTA, CLTB, CLTC, CNKSR2, CNTN1, COLEC10, COQ10A, COQ10B, CORIN, CPLANE2, CPZ,
CRB1, CRB2, CRK, CRKL, CSF1R, CSNK1E, CSNK2B, CSPG5, CSRP1, CSRP2, CSRP3, CTLA4, CTNNA2, CTNNB1, CXCR4, CYLD, CYTIP, DAAM1, DAAM2, DCN, DDX53, DERL1, DERL2, DERL3, DIRAS1,
DIRAS2, DIRAS3, DKK1, DLG5, DMC1, DNAJA4, DNAJB9, DNAJC10, DNAJC27, DNAJC6, DOK1, DOK2, DOK3, DOK4, DOK5, DOK6, DOK7, DPY19L3, DSCAM, DSCAML1, DSG3, DSTN, DUSP14, DUSP18, DUSP19,
DUSP21, DUSP29, DVL1, DVL2, DVL3, EDIL3, EEA1, EFCAB7, EFNA1, EFNA2, EFNA3, EFNA4, EFNA5, EFNB1, EFNB2, EFNB3, EGF, EGFLAM, EGFR, ELF3, ENAH, ERAS, ERBB2, ERBB3, ERBB4,
ERBIN, ERLEC1, ETNK1, ETNK2, EXOG, EYS, FAM174C, FANK1, FAT1, FAT4, FBLN7, FBN1, FBN2, FBN3, FBXW11, FCGR1A, FCRL5, FGFR1, FGFR2, FGFR3, FGFR4, FGFRL1, FKBP10, FKBP11, FKBP14,
FKBP15, FKBP1A, FKBP1B, FKBP1C, FKBP2, FKBP3, FKBP4, FKBP5, FKBP6, FKBP7, FKBP8, FKBP9, FLRT1, FLT1, FLT3, FLT4, FMN1, FMNL1, FMOD, FN1, FNDC4, FNTA, FOXE1, FOXL1, FRAS1,
FRAT1, FRAT2, FRMPD2, FRS2, FRS3, FRZB, FZD1, FZD10, FZD2, FZD3, FZD4, FZD5, FZD6, FZD7, FZD8, FZD9, GAB1, GAB4, GABRG1, GAK, GDF1, GDF10, GDF11, GDF15, GDF2,
GDF3, GDF5, GDF6, GDF7, GDF9, GEM, GFAP, GLI2, GOPC, GPN2, GPS1, GRAP, GRAP2, GRAPL, GRB2, GRID2IP, GRIP1, GRIP2, GRK4, GSK3A, GSK3B, GYS1, GYS2, HACE1, HAP1,
HCLS1, HELZ2, HGS, HMCN2, HRAS, HSP90AA1, HSP90AB1, HSP90B1, HSPA1B, HSPBP1, HSPG2, HUNK, HUWE1, IGDCC3, IGF1, IGF2, IGFBP7, IGHV3-11, IGHV3-15, IGHV3-43D, IGHV4-38-2, IGLL5, IGLON5, IGSF10, IGSF9,
IGSF9B, IL16, IL3RA, ILKAP, INHA, INHBA, INHBB, INHBC, INHBE, INPP5B, INPP5D, INPP5E, INPP5J, INPP5K, INPPL1, INS, INS-IGF2, IP6K1, IP6K3, IPMK, IRS1, IRS2, IRS4, ITGA4, ITGB3BP,
ITSN1, ITSN2, JAG1, JAG2, JUP, KAT2A, KAT2B, KCNF1, KDM6A, KDM6B, KDR, KIAA1614, KIF12, KIF15, KIF16B, KIF17, KIF20A, KIF23, KIF24, KIF25, KIF26A, KIF26B, KIF2A, KIF2B, KIF2C,
KIF3A, KIF3B, KIF3C, KIF6, KIF9, KIFC1, KIFC2, KIFC3, KIRREL1, KIRREL2, KIRREL3, KIT, KNG1, KRAS, KREMEN2, LAMB1, LDLR, LEF1, LEFTY1, LEFTY2, LENG8, LGR4, LGR5, LIMD1, LLGL1,
LLGL2, LMO3, LNX1, LNX2, LOC102724560, LONRF2, LRCH2, LRFN3, LRG1, LRGUK, LRIT1, LRIT3, LRP5, LRP5L, LRP6, LRRC1, LRRC4, LRRC49, LRRC56, LRRC7, LRTM2, LSAMP, MAGED1, MAGI3, MAN2B1,
MAP2K1, MAP2K2, MAP2K5, MAP3K15, MAP3K5, MAP3K6, MAPK1, MAPK11, MAPK12, MAPK13, MAPK14, MAPK15, MAPK3, MAPK4, MAPK6, MAPK7, MAPK8, MAPKAPK5, MATN2, MATN4, MCC, MEF2A, MEF2C, MELK, MET,
MIB1, MIB2, MIPOL1, MORC3, MPDZ, MRAS, MRPL16, MST1R, MSTN, MTMR2, MTUS2, MUSK, MYO6, MYPN, MYSM1, NAP1L5, NCAM1, NCAM2, NCKAP1, NCS1, NDN, NDP, NDUFAB1, NEGR1, NEK4,
NFAT5, NGF, NGFR, NHERF1, NHERF2, NHERF4, NIM1K, NIPBL, NKX2-1, NLK, NME8, NMRK2, NODAL, NOG, NOTCH1, NOTCH2, NOTCH2NLA, NOTCH3, NPY1R, NPY4R, NR0B1, NRAS, NSF, NTF3, NTF4,
NTM, NTRK1, NTRK2, NUMB, NUMBL, NYX, OCRL, OGT, OMG, OPCML, ORC1, OS9, PAG1, PAGE1, PAK1, PAK2, PAK3, PAK4, PAK5, PANK2, PAPLN, PARD3, PARD3B, PARD6A, PARD6B,
PARD6G, PASK, PATJ, PDGFRA, PDGFRB, PDGFRL, PDP1, PDP2, PDPK1, PDZD11, PDZD2, PDZD7, PDZK1, PEAK1, PELI1, PELI2, PELI3, PEX12, PGGT1B, PHLPP2, PIDD1, PIGA, PIK3C2A, PIK3C2B, PIK3C2G,
PIK3CB, PIM1, PIM2, PIM3, PKHD1L1, PKLR, PKM, PLCB1, PLCB2, PLCB3, PLCB4, PLCD1, PLCD3, PLCD4, PLCE1, PLCG1, PLCG2, PLCH1, PLCH2, PLCL1, PLCL2, PLCZ1, PLEKHG4B, PLXNA1, PLXNA2,
PLXNA3, PLXNA4, PLXNB1, PLXNB2, PLXNB3, PLXNC1, PLXND1, PNMA8A, POLR1B, PP2D1, PPEF1, PPEF2, PPM1A, PPM1B, PPM1D, PPM1E, PPM1F, PPM1G, PPM1K, PPM1L, PPM1N, PPP1CA, PPP1CB, PPP1CC, PPP2CA,
PPP2CB, PPP2R3A, PPP2R3B, PPP2R3C, PPP2R5A, PPP2R5B, PPP2R5C, PPP2R5D, PPP2R5E, PPP3CA, PPP3CB, PPP3CC, PPP4C, PPP5C, PPP5D1P, PPP6C, PPTC7, PRDM1, PREX1, PREX2, PRICKLE1, PRICKLE2, PRICKLE3, PRKAA1, PRKAA2,
PSMC2, PSMC5, PTEN, PTK7, PTPN1, PTPN11, PTPN12, PTPN13, PTPN14, PTPN18, PTPN2, PTPN20, PTPN21, PTPN22, PTPN23, PTPN3, PTPN4, PTPN5, PTPN6, PTPN7, PTPN9, PTPRA, PTPRB, PTPRC, PTPRD,
PTPRE, PTPRF, PTPRG, PTPRH, PTPRJ, PTPRK, PTPRM, PTPRN, PTPRN2, PTPRO, PTPRQ, PTPRR, PTPRS, PTPRT, PTPRU, PTPRZ1, PURA, PURB, RAB11A, RAB11B, RAB12, RAB14, RAB25, RAB2A, RAB2B,
RAB39A, RAB39B, RAB42, RAB4A, RAB4B, RAB7A, RABGEF1, RABL2A, RABL2B, RAC1, RAC2, RAC3, RAD51, RAD51B, RAD51C, RAD51D, RAI14, RALA, RALB, RALGAPB, RAP1A, RAP1B, RAP2A, RAP2B, RAP2C,
RASD1, RASD2, RASL10A, RASL10B, RASL11A, RASL11B, RASL12, RBM15, RBM15B, RBM22, RBPJ, RDH16, REM1, REM2, RERG, RERGL, RESP18, RET, RETN, RGS1, RGS10, RGS11, RGS12, RGS13, RGS14,
RGS16, RGS17, RGS18, RGS19, RGS2, RGS20, RGS21, RGS3, RGS4, RGS5, RGS6, RGS7, RGS8, RGS9, RHBDL3, RHEB, RHEBL1, RHOA, RHOB, RHOBTB1, RHOBTB2, RHOBTB3, RHOC, RHOD, RHOF,
RHOG, RHOH, RHOJ, RHOQ, RHOT1, RHOT2, RHOU, RHOV, RIT1, RIT2, RND1, RND2, RND3, RNF31, RNF38, RNF43, RNF44, ROBO1, ROBO2, ROBO3, ROR2, RORA, RPL10, RPL10L, RRAD,
RRAS, RRAS2, RSPO1, RSPO3, RSU1, RUVBL1, RYK, SACM1L, SAMD5, SAMSN1, SASH1, SASH3, SAXO4, SCRIB, SCRN3, SDC1, SDK1, SDK2, SELENON, SERPINB13, SEZ6L2, SFN, SFRP1, SFRP2, SFRP4,
SFRP5, SGCB, SGCD, SGK2, SGK3, SH2B3, SH2D1A, SH2D1B, SH3PXD2A, SH3PXD2B, SHANK1, SHANK2, SHC1, SHC2, SHC3, SHC4, SHROOM3, SIL1, SKP1, SLA2, SLC11A1, SLC11A2, SLC25A21, SLC25A29, SLF1,
SLIT1, SLIT2, SLIT3, SMARCB1, SMO, SOS2, SPATA13, SQSTM1, SRC, SSH1, SSH2, SSH3, STAT3, STK11, STK40, STYK1, STYX, SWSAP1, SYNJ1, SYNJ2, SYNJ2BP, SYNPO2, TAB1, TAF7, TAF7L,
TAMALIN, TBC1D1, TBC1D4, TBKBP1, TCF7L2, TCL1A, TCL1B, TEK, TGFB1, TGFB2, TGFB3, TIAM1, TIAM2, TIE1, TJP2, TK2, TLR4, TMPRSS11D, TNFRSF13B, TNFRSF1B, TNFRSF4, TNFRSF9, TNFSF9, TNKS, TOP1,
TP53RK, TPBG, TRAF6, TRAF7, TRAP1, TRIB1, TRIB2, TRIB3, TRIM21, TRIM23, TRIM5, TRIO, TSSK1B, TSSK2, TSSK3, TSSK4, TSSK6, TTC3, UACA, UAP1, UAP1L1, UBE2A, UBE2B, UBE2C, UBE2D1,
UBE2D2, UBE2D3, UBE2D4, UBE2E1, UBE2E2, UBE2E3, UBE2G1, UBE2I, UBE2J1, UBE2K, UBE2L3, UBE2L6, UBE2N, UBE2O, UBE2R2, UBE2S, UBE2T, UBE2U, UBE2W, UBE2Z, UCHL1, UCHL3, UCK1, UCK2, UCKL1,
UGP2, USH1C, USH2A, USP32, USP8, VAMP4, VANGL1, VANGL2, VAV1, VAV2, VAV3, VPREB1, VPS35, VRK3, WAS, WASL, WDR64, WHRN, WIF1, WLS, WNT1, WNT10A, WNT10B, WNT11, WNT16,
WNT2, WNT2B, WNT3, WNT3A, WNT4, WNT5A, WNT5B, WNT6, WNT7A, WNT7B, WNT8A, WNT8B, WNT9A, WNT9B, WTIP, XPO1, XRCC3, YAP1, YWHAB, YWHAE, YWHAG, YWHAH, YWHAQ, YWHAZ, ZC3H15,
ZFYVE1, ZFYVE19, ZNF217, ZNF618, ZNF622, ZNRF3, ZP2

Kinase: ROR1 (ROR family WNT receptor 1)
